# CD8+ cytotoxic T killer cell, Spleen

Organism: Mus musculus
Source: CellMarker 2.0
Tissue: Spleen
Condition: normal

Marker genes (3):
- CD8: company (PMID )
- Ptprc (protein tyrosine phosphatase receptor type C): company (PMID )
- Cd3e (CD3 antigen, epsilon polypeptide): reported as CD3; company (PMID )

Cell Ontology: CL:0000794
